Gene set: diabetes, type 2; liver disease
Species: Homo sapiens
Database: Harmonizome dataset GAD Gene-Disease Associations
Description: disease cluster belonging to disease group unknown (Genetic Association Database)
Set type: disease
Association: gene-disease associations curated from genetic association studies
Measurement: genetic association by data aggregation from genome-wide association and other genetic association studies

Genes (40):
LEP, PPARG, CASP9, IGF2, LEPR, MAOB, NOS3, GPX1, IRS2, SOD1, GYS2, IRS4, UCP1, CTLA4, CYP3A4, ALB, APOC3, NOS2, INSR, RDH5, TPMT, CD36, HGF, IRS1, TNF,
APOA1, GSTM1, GSTT1, CYP2C9, IGF1, GPX4, CYP2E1, GYS1, CYP1A1, LPL, GPX3, UGT1A1, ADRB3, ITGA1, CYP2C19
